# tumor necrosis factor receptor binding

Organism: Rattus norvegicus
Source: Gene Ontology annotations
Aspect: molecular function
Evidence codes: IBA biological aspect of ancestor; IDA direct assay; IEA electronic annotation; IMP mutant phenotype; ISO sequence orthology; ISS sequence or structural similarity

Binding to a tumor necrosis factor receptor.

Genes annotated directly (8):
- Babam2 (BRISC and BRCA1 A complex member 2): enables, ISS; ISO
- Faslg (Fas ligand): enables, IMP PMID:16154149; IEA
- Stat1 (signal transducer and activator of transcription 1): enables, ISO
- Stat4 (signal transducer and activator of transcription 4): enables, ISO
- Tnf (tumor necrosis factor): enables, IDA PMID:12376316; IEA; ISO
- Traf1 (TNF receptor-associated factor 1): enables, IEA; IBA; ISO
- Traf2 (Tnf receptor-associated factor 2): enables, IEA; IBA; ISO
- Trim37 (tripartite motif-containing 37): enables, ISO

Genes annotated directly: enables, IEA (17):
Tnfsf11, Traf6, Tnfsf15, Tnfsf12, Lta, Eda, Tnfsf9, Ltb, Cd70, Tnfsf13, Tnfsf14, Tnfsf18, Cd40lg, Tnfsf13b, Traf5, Tnfsf8, Tnfsf10

Genes annotated directly: enables, IEA; ISO (4):
- Traf4 (Tnf receptor associated factor 4)
- Tnfsf4 (TNF superfamily member 4)
- Traf3 (Tnf receptor-associated factor 3)
- Siva1 (SIVA1, apoptosis-inducing factor)

Identifier: GO:0005164
Synonyms: TNF receptor binding
Parent terms: is a tumor necrosis factor receptor superfamily binding
